# Reston ebolavirus - Reston matrix protein (gene: VP40)

Organism: Homo sapiens
Source: Enrichr library Virus-Host PPI P-HIPSTer 2020
Set type: human proteins that interact, or are predicted to interact, with a virus or viral protein
Resource: http://phipster.org/

Genes (9):
EZR, FN1, GRB2, YWHAB, YWHAE, YWHAG, YWHAH, YWHAQ, YWHAZ
